We are testing this software
Homo sapiens, Enrichr library Enrichr Users Contributed Lists 2020

Set type: gene lists contributed by users
Resource: https://maayanlab.cloud/Enrichr

Genes (11):
- ITGA1 (integrin subunit alpha 1)
- ITGA4 (integrin subunit alpha 4)
- MAP4K4 (mitogen-activated protein kinase kinase kinase kinase 4)
- ITGA6 (integrin subunit alpha 6)
- ITGA9 (integrin subunit alpha 9)
- ITGA7 (integrin subunit alpha 7)
- ITGA2 (integrin subunit alpha 2)
- CSF2RB (colony stimulating factor 2 receptor subunit beta)
- ITGA5 (integrin subunit alpha 5)
- ITGA3 (integrin subunit alpha 3)
- TGM2 (transglutaminase 2)
